GO term: positive regulation of cellular response to insulin stimulus
Species: Mus musculus
Database: Gene Ontology annotations
Description: Any process that activates or increases the frequency, rate or extent of cellular response to insulin stimulus.
Identifier: GO:1900078
Synonyms: up regulation of cellular response to insulin stimulus; up-regulation of cellular response to insulin stimulus; upregulation of cellular response to insulin stimulus
Parent terms: is a positive regulation of cellular process; is a positive regulation of response to stimulus; is a regulation of cellular response to insulin stimulus
Regulates: positively regulates cellular response to insulin stimulus
Child terms with annotated genes: positive regulation of insulin receptor signaling pathway (42)
Aspect: biological process
Evidence codes: IDA direct assay; IEA electronic annotation; IMP mutant phenotype; ISO sequence orthology

Genes annotated directly (6):
- Myo1c (myosin IC): acts upstream of or within, IDA PMID:12490950; IMP PMID:12490950 | involved in, ISO; IEA
- Myo5a (myosin VA): involved in, ISO
- C1qtnf9 (C1q and tumor necrosis factor related protein 9): acts upstream of or within, IDA PMID:23842676
- Opa1 (OPA1, mitochondrial dynamin like GTPase): involved in, ISO
- Echdc3 (enoyl Coenzyme A hydratase domain containing 3): involved in, IEA; ISO
- Esrra (estrogen related receptor, alpha): involved in, ISO

Further genes annotated to more specific terms (41):
Adipor1, Agt, Atp6v0a2, Atp6v0b, Atp6v0c, Atp6v0d1, Atp6v0e, Atp6v1a, Atp6v1c1, Atp6v1d, Atp6v1f, Atp6v1g1, Atp6v1h, C1qtnf12, Ctsd, Erfe, Gkap1, Ide, Igf2, Ins1, Ins2, Irs1, Lep, Marcks, Mfn2,
Nr1h4, Nucks1, Osbpl8, Pak1, Prkcz, Ptpn1, Ptpn11, Ptpn2, Serpina12, Sirt1, Snx5, Sorbs1, Sorl1, Src, Tsc2, Zbtb7b
